Organism: Mus musculus
Source: miEAA, TransmiR Transcription factors precursor

microRNAs (497):
mmu-let-7f-2, mmu-let-7g, mmu-mir-101b, mmu-mir-101c, mmu-mir-103-1, mmu-mir-103-2, mmu-mir-106b, mmu-mir-1192, mmu-mir-1199, mmu-mir-12180, mmu-mir-12181, mmu-mir-12182, mmu-mir-12185, mmu-mir-12186, mmu-mir-12187, mmu-mir-12188, mmu-mir-12191, mmu-mir-12192, mmu-mir-12193, mmu-mir-12196, mmu-mir-12197, mmu-mir-12198, mmu-mir-12201, mmu-mir-12202, mmu-mir-12205,
mmu-mir-1249, mmu-mir-125b-2, mmu-mir-1271, mmu-mir-128-1, mmu-mir-129-1, mmu-mir-1291, mmu-mir-129b, mmu-mir-1306, mmu-mir-130c, mmu-mir-132, mmu-mir-138-2, mmu-mir-139, mmu-mir-142a, mmu-mir-142b, mmu-mir-146b, mmu-mir-147, mmu-mir-148b, mmu-mir-151, mmu-mir-155, mmu-mir-1668, mmu-mir-181a-1, mmu-mir-181b-1, mmu-mir-182, mmu-mir-183, mmu-mir-1839,
mmu-mir-185, mmu-mir-186, mmu-mir-1892, mmu-mir-1893, mmu-mir-1894, mmu-mir-1898, mmu-mir-1902, mmu-mir-1904, mmu-mir-1907, mmu-mir-191, mmu-mir-1927, mmu-mir-1929, mmu-mir-1930, mmu-mir-1931, mmu-mir-1933, mmu-mir-1938, mmu-mir-1942, mmu-mir-1943, mmu-mir-1945, mmu-mir-1947, mmu-mir-1948, mmu-mir-1949, mmu-mir-1950, mmu-mir-1951, mmu-mir-1954,
mmu-mir-1955, mmu-mir-1956, mmu-mir-1958, mmu-mir-195a, mmu-mir-1960, mmu-mir-1963, mmu-mir-1964, mmu-mir-1967, mmu-mir-1968, mmu-mir-196a-1, mmu-mir-1970b, mmu-mir-1970c, mmu-mir-1981, mmu-mir-1982, mmu-mir-199a-1, mmu-mir-199a-2, mmu-mir-1b, mmu-mir-207, mmu-mir-210, mmu-mir-212, mmu-mir-214, mmu-mir-218-2, mmu-mir-219a-1, mmu-mir-219a-2, mmu-mir-21a,
mmu-mir-22, mmu-mir-223, mmu-mir-23a, mmu-mir-23b, mmu-mir-24-1, mmu-mir-24-2, mmu-mir-25, mmu-mir-26b, mmu-mir-27a, mmu-mir-27b, mmu-mir-2861, mmu-mir-28a, mmu-mir-29a, mmu-mir-29b-1, mmu-mir-29b-2, mmu-mir-29c, mmu-mir-301a, mmu-mir-3057, mmu-mir-3061, mmu-mir-3062, mmu-mir-3064, mmu-mir-3065, mmu-mir-3066, mmu-mir-3068, mmu-mir-3069,
mmu-mir-3075, mmu-mir-3076, mmu-mir-3077, mmu-mir-3082, mmu-mir-3083b, mmu-mir-3084-1, mmu-mir-3084-2, mmu-mir-3086, mmu-mir-3087, mmu-mir-3088, mmu-mir-3089, mmu-mir-3091, mmu-mir-3092, mmu-mir-3093, mmu-mir-3094, mmu-mir-3095, mmu-mir-3097, mmu-mir-3098, mmu-mir-3099, mmu-mir-30c-1, mmu-mir-30e, mmu-mir-3100, mmu-mir-3101, mmu-mir-3103, mmu-mir-3109,
mmu-mir-3113, mmu-mir-320, mmu-mir-326, mmu-mir-33, mmu-mir-330, mmu-mir-331, mmu-mir-338, mmu-mir-339, mmu-mir-342, mmu-mir-343, mmu-mir-3473d, mmu-mir-3473e, mmu-mir-3473f, mmu-mir-3473g, mmu-mir-34a, mmu-mir-34b, mmu-mir-34c, mmu-mir-3547, mmu-mir-361, mmu-mir-3618, mmu-mir-3620, mmu-mir-378a, mmu-mir-3960, mmu-mir-3971, mmu-mir-423,
mmu-mir-425, mmu-mir-466j, mmu-mir-466q, mmu-mir-484, mmu-mir-486a, mmu-mir-491, mmu-mir-497a, mmu-mir-497b, mmu-mir-499, mmu-mir-5046, mmu-mir-505, mmu-mir-5101, mmu-mir-5103, mmu-mir-5104, mmu-mir-5104b, mmu-mir-5107, mmu-mir-5113, mmu-mir-5116, mmu-mir-5121, mmu-mir-5122, mmu-mir-5123, mmu-mir-5124a, mmu-mir-5125, mmu-mir-5129, mmu-mir-5130,
mmu-mir-5131, mmu-mir-5132, mmu-mir-5133, mmu-mir-5134, mmu-mir-5135, mmu-mir-5136, mmu-mir-5615-1, mmu-mir-5616, mmu-mir-5617, mmu-mir-5618, mmu-mir-5619, mmu-mir-5620, mmu-mir-5621, mmu-mir-5622, mmu-mir-5623, mmu-mir-5624, mmu-mir-5625, mmu-mir-5627, mmu-mir-568, mmu-mir-5710, mmu-mir-598, mmu-mir-6236, mmu-mir-6345, mmu-mir-6347, mmu-mir-6353,
mmu-mir-6359, mmu-mir-6361, mmu-mir-6367, mmu-mir-6371, mmu-mir-6374, mmu-mir-6376, mmu-mir-6386, mmu-mir-6387, mmu-mir-6391, mmu-mir-6392, mmu-mir-6397, mmu-mir-6398, mmu-mir-6399, mmu-mir-6407, mmu-mir-6417, mmu-mir-6418, mmu-mir-6516, mmu-mir-652, mmu-mir-6537, mmu-mir-6539, mmu-mir-6541, mmu-mir-664, mmu-mir-671, mmu-mir-6769b, mmu-mir-677,
mmu-mir-678, mmu-mir-680-1, mmu-mir-686, mmu-mir-688, mmu-mir-6896, mmu-mir-6897, mmu-mir-6898, mmu-mir-6899, mmu-mir-6900, mmu-mir-6902, mmu-mir-6903, mmu-mir-6904, mmu-mir-6905, mmu-mir-6907, mmu-mir-6908, mmu-mir-6910, mmu-mir-6911, mmu-mir-6912, mmu-mir-6913, mmu-mir-6914, mmu-mir-6915, mmu-mir-6916, mmu-mir-6917, mmu-mir-6919, mmu-mir-692-2,
mmu-mir-6920, mmu-mir-6921, mmu-mir-6922, mmu-mir-6924, mmu-mir-6925, mmu-mir-6926, mmu-mir-6927, mmu-mir-6928, mmu-mir-6929, mmu-mir-693, mmu-mir-6930, mmu-mir-6931, mmu-mir-6932, mmu-mir-6933, mmu-mir-6938, mmu-mir-694, mmu-mir-6942, mmu-mir-6944, mmu-mir-6945, mmu-mir-6946, mmu-mir-6948, mmu-mir-695, mmu-mir-6952, mmu-mir-6953, mmu-mir-6954,
mmu-mir-6955, mmu-mir-6957, mmu-mir-6958, mmu-mir-6959, mmu-mir-6960, mmu-mir-6961, mmu-mir-6962, mmu-mir-6963, mmu-mir-6964, mmu-mir-6965, mmu-mir-6966, mmu-mir-6967-1, mmu-mir-6967-2, mmu-mir-6968, mmu-mir-697, mmu-mir-6970, mmu-mir-6971, mmu-mir-6975, mmu-mir-6976, mmu-mir-6977, mmu-mir-6978, mmu-mir-6979, mmu-mir-698, mmu-mir-6980, mmu-mir-6981,
mmu-mir-6982, mmu-mir-6983, mmu-mir-6984, mmu-mir-6985, mmu-mir-6986, mmu-mir-6987, mmu-mir-6988, mmu-mir-6990, mmu-mir-6992, mmu-mir-6993, mmu-mir-6994, mmu-mir-6995, mmu-mir-6996, mmu-mir-6997, mmu-mir-6998, mmu-mir-6999, mmu-mir-700, mmu-mir-7000, mmu-mir-7001, mmu-mir-7002, mmu-mir-7003, mmu-mir-7008, mmu-mir-7009, mmu-mir-7011, mmu-mir-7014,
mmu-mir-7015, mmu-mir-7017, mmu-mir-7019, mmu-mir-702, mmu-mir-7021, mmu-mir-7022, mmu-mir-7023, mmu-mir-7024, mmu-mir-7026, mmu-mir-7028, mmu-mir-7029, mmu-mir-7030, mmu-mir-7031, mmu-mir-7032, mmu-mir-7033, mmu-mir-7034, mmu-mir-7035, mmu-mir-7036b, mmu-mir-7037, mmu-mir-7038, mmu-mir-7039, mmu-mir-704, mmu-mir-7040, mmu-mir-7041, mmu-mir-7042,
mmu-mir-7046, mmu-mir-7047, mmu-mir-7048, mmu-mir-7050, mmu-mir-7051, mmu-mir-7052, mmu-mir-7053, mmu-mir-7054, mmu-mir-7055, mmu-mir-7056, mmu-mir-7057, mmu-mir-7058, mmu-mir-7059, mmu-mir-706, mmu-mir-7060, mmu-mir-7061, mmu-mir-7062, mmu-mir-7064, mmu-mir-7065, mmu-mir-7066, mmu-mir-7067, mmu-mir-7068, mmu-mir-7069, mmu-mir-707, mmu-mir-7070,
mmu-mir-7073, mmu-mir-7074, mmu-mir-7075, mmu-mir-7077, mmu-mir-7078, mmu-mir-7079, mmu-mir-7081, mmu-mir-7082, mmu-mir-7084, mmu-mir-7085, mmu-mir-7086, mmu-mir-7087, mmu-mir-7088, mmu-mir-7089, mmu-mir-709, mmu-mir-7090, mmu-mir-7091, mmu-mir-7092, mmu-mir-7093, mmu-mir-7094-1, mmu-mir-7115, mmu-mir-7118, mmu-mir-7119, mmu-mir-718, mmu-mir-719,
mmu-mir-7212, mmu-mir-7219, mmu-mir-7220, mmu-mir-7223, mmu-mir-7225, mmu-mir-7226, mmu-mir-7227, mmu-mir-7233, mmu-mir-7235, mmu-mir-7237, mmu-mir-744, mmu-mir-760, mmu-mir-761, mmu-mir-7646, mmu-mir-7647, mmu-mir-7648, mmu-mir-7650, mmu-mir-7651, mmu-mir-7652, mmu-mir-7653, mmu-mir-7656, mmu-mir-7658, mmu-mir-7659, mmu-mir-7661, mmu-mir-7663,
mmu-mir-7665, mmu-mir-7666, mmu-mir-7668, mmu-mir-7669, mmu-mir-7670, mmu-mir-7671, mmu-mir-7672, mmu-mir-7674, mmu-mir-7676-2, mmu-mir-7677, mmu-mir-7678, mmu-mir-7679, mmu-mir-7681, mmu-mir-7682, mmu-mir-7683, mmu-mir-7687, mmu-mir-7688, mmu-mir-7a-1, mmu-mir-7b, mmu-mir-8092, mmu-mir-8093, mmu-mir-8094, mmu-mir-8095, mmu-mir-8096, mmu-mir-8097,
mmu-mir-8098, mmu-mir-8099-1, mmu-mir-8101, mmu-mir-8102, mmu-mir-8103, mmu-mir-8106, mmu-mir-8107, mmu-mir-8111, mmu-mir-8112, mmu-mir-8113, mmu-mir-8115, mmu-mir-8116, mmu-mir-8119, mmu-mir-8120, mmu-mir-872, mmu-mir-877, mmu-mir-9-1, mmu-mir-92b, mmu-mir-93, mmu-mir-96, mmu-mir-9769, mmu-mir-98

microRNA set: Jund
